Organism: Homo sapiens
Source: Harmonizome dataset Pathway Commons Protein-Protein Interactions
Set type: interacting protein
Association: protein-protein associations from low-throughput or high-throughput protein-protein interaction data
Measurement: association by data aggregation

Genes (51):
KRT9, CP, IGHG1, FN1, IGLL1, OR8D2, SLC6A9, ELN, RTKN2, KRT1, SLC48A1, TTN, KRT6A, IGKC, KLK3, PDPK1, KRT16, KRT5, APOC1, QTRT2, LTBP4, PNMA2, FASN, FGFR1, ALB,
ICAM4, IGLC1, UBD, KRT10, SERPIND1, KRT7, CTR9, HBA2, RFX7, HNF4A, SAA4, TNS3, TGM4, ADRA1B, APOA1, SCAF1, AOAH, NUP214, KRT14, CDH12, ONECUT1, ARMC2, PAPPA, FGA, TTR,
CLU

Gene list: SETDB2
SET domain, bifurcated 2. Proteins that contain a SET domain, such as SETDB2, modulate gene expression epigenetically through histone H3 (see MIM 601128) methylation. SETDB2 is likely a histone H3 methyltransferase, as it contains both the active site and flanking cysteine residues required for catalytic activity (Zhang et al., 2003 [PubMed 12754510]).[supplied by OMIM, Mar 2008] (NCBI Entrez Gene Database, 83852)
Link: http://www.ncbi.nlm.nih.gov/gene/83852
